PMC7178451-MSB-16-e9247-s004.xlsx-STAT3 Associated clusters-Table EV2 STAT3
Homo sapiens, Enrichr library Rummagene transcription factors

Study: PMC7178451
Set type: gene sets mined from supplementary tables of open-access papers
Resource: https://rummagene.com/

Genes (56):
- VEGFA (vascular endothelial growth factor A)
- BCL2 (BCL2 apoptosis regulator)
- BIRC5 (baculoviral IAP repeat containing 5)
- CCND1 (cyclin D1)
- TIMP1 (TIMP metallopeptidase inhibitor 1)
- IL6R (interleukin 6 receptor)
- RHOU (ras homolog family member U)
- ZEB1 (zinc finger E-box binding homeobox 1)
- FOXO1 (forkhead box O1)
- LCN2 (lipocalin 2)
- JAK1 (Janus kinase 1)
- FSCN1 (fascin actin-bundling protein 1)
- HSP90AA1 (heat shock protein 90 alpha family class A member 1)
- BCL2L1 (BCL2 like 1)
- TNFRSF1B (TNF receptor superfamily member 1B)
- FAS (Fas cell surface death receptor)
- NDN (necdin, MAGE family member)
- HSPA4 (heat shock protein family A (Hsp70) member 4)
- HIF1A (hypoxia inducible factor 1 subunit alpha)
- IL6ST (interleukin 6 cytokine family signal transducer)
- MUC1 (mucin 1, cell surface associated)
- PIM1 (Pim-1 proto-oncogene, serine/threonine kinase)
- JAK2 (Janus kinase 2)
- ICAM1 (intercellular adhesion molecule 1)
- PTGS2 (prostaglandin-endoperoxide synthase 2)
- TP53 (tumor protein p53)
- POU2F1 (POU class 2 homeobox 1)
- RORA (RAR related orphan receptor A)
- MMP9 (matrix metallopeptidase 9)
- VIM (vimentin)
- PIK3R1 (phosphoinositide-3-kinase regulatory subunit 1)
- TYK2 (tyrosine kinase 2)
- CDKN1A (cyclin dependent kinase inhibitor 1A)
- RORC (RAR related orphan receptor C)
- STAT3 (signal transducer and activator of transcription 3)
- HGF (hepatocyte growth factor)
- MMP2 (matrix metallopeptidase 2)
- AKT1 (AKT serine/threonine kinase 1)
- JUNB (JunB proto-oncogene, AP-1 transcription factor subunit)
- BATF (basic leucine zipper ATF-like transcription factor)
- SOCS3 (suppressor of cytokine signaling 3)
- FOXP3 (forkhead box P3)
- FOXO3 (forkhead box O3)
- FGF2 (fibroblast growth factor 2)
- HSP90AB1 (heat shock protein 90 alpha family class B member 1)
- S1PR1 (sphingosine-1-phosphate receptor 1)
- TGFB1 (transforming growth factor beta 1)
- HSP90AA4P (heat shock protein 90 alpha family class A member 4, pseudogene)
- CDC25A (cell division cycle 25A)
- SOX2 (SRY-box transcription factor 2)
- STAT1 (signal transducer and activator of transcription 1)
- HSP90AB3P (heat shock protein 90 alpha family class B member 3, pseudogene)
- TWIST1 (twist family bHLH transcription factor 1)
- CCL5 (C-C motif chemokine ligand 5)
- FOS (Fos proto-oncogene, AP-1 transcription factor subunit)
- MCL1 (MCL1 apoptosis regulator, BCL2 family member)
